Organism: Homo sapiens
Source: miEAA, NPInter precursor

microRNAs (2):
hsa-mir-30c-1, hsa-mir-222

microRNA set: NLE1
